# Adenocarcinoma of lung_Lung Tissue_GSE1037

Organism: Homo sapiens
Source: Harmonizome dataset GEO Signatures of Differentially Expressed Genes for Diseases
Set type: disease perturbation
Association: gene-disease associations by differential expression of gene following disease perturbation
Measurement: gene expression by microarray

Increased expression (300):
ME1, BTF3, RARG, LHX2, SLC19A3, GAPDH, KIF21B, BTBD9, PHF6, CROT, DDR2, INPP4B, MBP, TRPM5, CAMK2G, SPRY1, STX17, FAP, RAD23B, ABRA, HOXA5, UFD1, RHOT2, SAV1, RASAL1,
REV1, ADGRA2, PPP1R9B, PLAAT1, NDUFA2, BRMS1L, SNRK, CSNK1G2, EED, SDE2, RNF170, MME, GBP1, ITSN2, RUNX1T1, TERT, SHD, VIM, GBE1, TLR7, TAF12, ACADVL, ITPA, CCND2, PRH1,
MEF2D, LEFTY2, PHKA1, RNF113A, SCN2B, AKNA, DLAT, EXOC7, TOR2A, DLX2, CHCHD3, TUBA3D, DKFZP564C152, DDX59, CES3, C1QL3, BTBD10, AMELY, SLC35A1, ENTPD8, HARBI1, NXF1, RAB30, PPP1CB, RDH12,
FBXW5, ENTPD7, ANXA2, NENF, ARCN1, CYB561D2, DPT, SH2D1B, NDUFA12, C15orf40, PPAN, ZFAND5, NSFL1C, ACTR3, NAA16, PAK6, SCN5A, CCNF, MGAT3, ANPEP, CAST, MED19, CA14, CCNA1, CTNNB1,
HJV, IL10, RPF1, HHEX, TMEM106C, SNAPIN, EIF4E, MOB3A, LZTR1, GPBAR1, ANAPC15, NAT8, ISL2, CXCL3, CCDC6, ACAD10, PPIH, PSMC1, FSAF1, FECH, STK11IP, ILDR2, ZIK1, IQGAP2, ANKRD24,
RSU1, MMP3, EIF2B4, MST1, COL21A1, COG4, STRAP, CAPNS1, ZUP1, POLR2J4, CA1, NDN, ELAVL2, UQCRC2, LSM14B, KERA, ASPDH, FBN2, NUDT17, PLP1, NHEJ1, TIMM50, IARS1, DNAJC13, PRKAR1A,
ECHS1, NSUN4, TXNDC11, MRPL14, CALCOCO1, NPHP1, GATAD2A, GLIPR1, RPS27L, PSMA3, TM6SF2, NRG3, DNMT3A, SCAPER, SPIN4, RXRA, RAB22A, MAPK7, ZNF512, SPO11, SFRP4, TIPE2, SERPINB6, YTHDF1, MARK3,
GATA5, HNRNPF, VPS13C, ADAMTS3, MLLT10, HNMT, HBQ1, SMAD5, LMF1, SH3BP1, RARB, GABRR1, LEF1, TEKT5, RNF8, CYP19A1, CIZ1, ARHGEF3, GDF10, COL7A1, TTC1, TNFRSF8, ENAH, MCM2, UROD,
DGKB, PLTP, MAP3K3, DHCR24, TRIM66, NCAPH2, GSTM2, HCCS, CERT1, SYCP2, GRIA3, UNC45A, MYCT1, DOCK3, KCNIP1, LANCL3, TNFRSF1A, SEC24B, UBE2D3, PTCH1, FASTKD3, TAL1, IGF2BP3, VEGFB, KDELR3,
FAM91A1, HDAC9, NRBP1, LOC100130691, TIPE1, NANOG, SIX1, EIF2AK1, MKNK1, MRPL15, BRS3, ZNF672, PCDH10, HTATIP2, ZNF354A, LGALS8, GNAQ, HLA-DRB3, KDM3A, ERCC5, TENT2, NPL, VSIG1, CCNG2, CSTB,
SESTD1, FBXL20, RPL17, OLFML1, IFI27, TMC8, TUBG1, BOP1, KIF11, SOX18, ELF5, STAU1, GSDMD, IKBKE, THSD7B, CACNA1D, IQCB1, PPIG, UBQLN2, PRKAG2, TM7SF2, SLC25A5, FYCO1, VSTM2A, CELSR3,
TNNI3K, POLR3D, SUGP2, UBP1, AFP, PRKAR1B, CEP19, RAB14, EBF1, BLTP3B, MTMR9, PPP1R7, PNPT1, DEGS1, GLT8D1, ELP3, PPHLN1, PFN1, IL18, SIT1, RPL4, SYNCRIP, DUSP14, FAM78B, ACAT1

Decreased expression (300):
NEK6 LY75 CBFB LANCL2 SLC2A11 FLYWCH1 FLVCR1 SLC6A4 KLF1 MICU1 CR1L ITGB5 RPAIN BTBD7 CNPY3 CLK3 SREBF2 SURF4 C19orf12 KCNMB1 WDTC1 PPIF PANK1 OR8H1 RAB28
CCT6A CHRD TTC8 KLHL5 GSS PSMB1 MSR1 EEFSEC HINT2 CDKN1B KCNMA1 LRRC42 CPT2 HDGF DSC1 DAXX NSUN5 VAX2 HMGN3 GTF2H1 MTDH LOC102723545 DCTN6 PDE9A SERP1
APLP2 WDR4 RFK SMC4 CCDC106 CBR3 TGFB1 ZNF365 LOC647323 TRPM2 ATAD3A SIGLEC12 TRIM14 TH CCDC81 ACBD5 HERC3 BCAS2 IDS ZNF778 TRMO RIMS2 BRCA2 RAMAC MPI
FARSB TTC32 FCN1 DYNLT2 GRM6 TMC7 SARS2 CD84 ALAS2 PIGG STK39 LATS2 CACNA1F ECI2 ICAM1 GNL3 ARIH1 PALM2AKAP2 DUSP19 C19orf18 NFAT5 DMRT2 TRABD2B MRPS31 HAP1
AFF4 CLEC4E FAM76A VAV3 HLA-E FAM187B ILRUN HNRNPA2B1 CXCL10 CDK9 SELENOH MAB21L1 EEF1A1 ST6GALNAC2 RARRES2 PRORP STEAP4 CALML5 ORC5 AP1G1 RPL21 GFM1 ATP8B4 COL4A2 RSL1D1
CD79B YRDC NFASC RNF14 SPP1 AXL SCARB2 CYB5R4 AUH COMT RNASE1 TXN ZNF536 PLA2G1B SYN2 GIMAP6 NFKBIA WFDC2 CD81 FMNL3 CLEC14A HNRNPC OXCT1 TKTL2 ERBB3
HERC4 BRF1 APOL2 RBMX2 ACOT9 PRRC2B RRAGC CHRNE SAP30BP TWSG1 AGTR1 TSPAN31 USP15 FKBP4 MZF1 AZIN1 PLCH1 PRKCSH CRTAM BCLAF1 TCAF1 SIGLEC5 DMD RHBDL1 PI4K2B
ZIC4 TMEM94 NIT1 TGIF1 HMOX2 GLDC CD276 TCP11L1 CUL3 BEX1 P2RX1 PNISR PLK1 SEC24C MTMR1 PLEKHM1 PGD STX16 GTF3C2 CREM VCAN CDCA2 PRR5 HSP90AA1 SEPTIN3
CCL11 SH2B3 POLE2 DLGAP1 USP46 MAD1L1 WDR44 MARCO PCTP RPL19 VBP1 PDPK1 SLC4A4 ARFIP2 MLIP PNPLA8 DCDC1 SRRM1 PEX14 PARG MTHFSD RAD17 SLC25A23 EIF4G1 WRNIP1
ATCAY AP1AR PPP2R3C COX10 IMPA1 C9orf78 CHP1 PARP14 STK38 GABBR1 OR5H2 FAAP100 NASP MCM9 SPACA9 LZTS2 TUBG2 SLC11A1 CHKB RAPGEF2 TMEM68 ARHGAP30 KRTAP17-1 CASP10 MAPK1IP1L
SELENOF CASD1 SERPINA1 HSPA4 HNF4G POC5 PKIA CDKN1A REEP1 CDK6 AAK1 ZNF496 PRSS23 QSOX1 PDAP1 LAIR1 MT1H ODF2L BCAR3 MAPKAPK5 BECN1 SPAG16 SUPV3L1 CSF2RA DPPA5
DMPK TBC1D10B CKB SP110 CTDP1 ATP11B ALG12 SOCS4 NDUFB3 ENSA PTK6 EMX2 COIL BRCA1 MCF2L ZNF281 MED1 ZC3HAV1L EXOSC5 TENT4B RAB2A ELK3 ZFX COL2A1 SCN3B

Study: GSE1037
Link: http://www.ncbi.nlm.nih.gov/geo/query/acc.cgi?acc=GSE1037
